TG(20:2n6/14:1(9Z)/20:4(8Z,11Z,14Z,17Z))
Homo sapiens, Harmonizome dataset HMDB Metabolites of Enzymes

Link: http://www.hmdb.ca/metabolites/HMDB53363
Set type: metabolite
Association: protein-metabolite associations by manual literature curation
Measurement: association by literature curation

Genes (34):
PNPLA3, PNPLA4, LIPE, APOA5, PNLIPRP1, SLC27A1, PLB1, MOGAT2, LPL, APOB, LIPG, DGAT2, PNLIPRP2, LIPA, PNLIP, CES1, CPT2, APOA1, CD36, APOA4, LIPF, CPT1A, DGAT1, LIPC, APOE,
MGLL, CPT1B, P4HB, APOC3, MOGAT3, CETP, MOGAT1, MTTP, CEL
